Organism: Homo sapiens
Source: Enrichr library Orphanet Augmented 2021
Set type: genes associated with a disease
Resource: http://www.orphadata.org/

Genes (101):
SYNC, PARVA, CD151, EVI5L, ATG9A, METRN, EHD2, ZNF205, THRA, PLCD3, RAB3IL1, HTRA1, SLC25A4, HCFC1R1, HSPB6, VEGFB, CDK16, SELENOM, RRAS, RBM24, ZBTB47, FAM234A, CCDC9B, IGFBP6, RAB11FIP5,
SMPD1, NPDC1, CRAT, SELENOW, NECAB3, ABLIM3, STUB1, HSPB2, HDAC11, SNCG, CUEDC1, BAG3, GIPC1, TNS2, CDC42EP1, CRYAB, TOM1L2, ST6GALNAC6, LAMB2, BCAR1, TSPAN9, PACS2, MTSS2, MRPL41, BAD,
CAVIN1, PINK1, DMPK, FKBP9, HRAS, GPC1, COL6A1, DVL1, WDR13, HSPB8, P2RX6, SNX21, CRIP2, ANKRD2, HSPB1, BOK, KLHDC8B, NOL3, MXRA7, LZTS2, CYB5R3, FIS1, HRCT1, ATOH8, SORBS3,
HSPB3, PCBP4, S100A16, ZDHHC1, PTMS, MAPRE3, TPM2, WFS1, POMGNT2, CLTB, RHOC, AK1, SNTA1, PLPPR2, NBL1, S100A13, CAP2, GAS2L1, PDK2, ZNF358, NHERF2, KIF1C, SHISA4, GNA11, RTL8C,
PHPT1

Gene set: Hemolytic anemia due to adenylate kinase deficiency ORPHA:86817
